Organism: Homo sapiens
Source: ChEA3 tissue library, upper GI
Content: genes co-expressed with the factor in samples of this tissue

Co-expressed genes (300):
RP11-219I21.1, HSPA9P1, RPL7AP4, LDHAP4, ERCC6L, TMEM196, ST13P11, ENTR1, CACNG4, LHX5, SNTA1, VPS35P1, ABHD17AP5, OR5AO1P, PDC, RP11-541M12.3, ACTR3BP3, ANKRD26P2, ASPNAT, YWHAE, TLX1, ABCF2, RP11-365D23.2, RP4-669P10.19, RPL17P2,
ZDHHC20P3, TAL2, RP11-471J7.1, RP11-485M7.1, RP11-1152B5.1, RBP3, RP11-681H10.1, BCRP3, RAC1P5, CTD-2265D6.2, ST6GALNAC4P1, NUFIP1P1, GRIN2D, PRAMEF19, VN1R74P, DBIL5P, AC005307.3, FAM186B, HOXD9, ASS1, RPSAP40, FRG1KP, FCRLA, PPP1R26, RP11-146E13.5,
PAX7, LARP7P4, HOXA9, TEX19, MKI67, SSTR5, SUMF2, COL17A1, VAX2, HOXD11, SLC9A3P2, RFC2, NEK2P4, HDGF, RPS26P4, HMX1, SERBP1P3, NRG1, YWHAG, RP11-383F6.1, RP5-1097F14.1, NHLH1, EMX1, RP11-989E6.13, CTD-2339M3.1,
AL021546.6, CD1D, SLC7A5, ACSL3, FOXM1, CDC25B, DUSP5P1, GJA3, CYB5B, SLC25A5P5, RP5-961K14.1, SCD, CCT5, NEUROG1, ALX4, YWHAZP2, HOXD12, RP11-61F5.1, EGFR, CCDC63, SYCE1L, VAV2, RANGAP1, OR8B9P, POTEF,
RP11-472B18.1, ULBP3, AC079807.1, XRCC6P2, LHX3, OR5AR1, AC008850.3, RP11-5P18.10, YWHAZ, ALG1L6P, WNT10A, RP11-262H14.5, GEMIN8P4, ZNRF2P1, GPX1P2, RP11-388E23.4, HOXD13, TFDP1, TSSK6, MCM4, SETD1A, RP11-307L3.2, WARS1, RP11-72M10.5, C1QL4,
KRT9, FBXO47, HNRNPA3P12, ABHD17AP4, HSP90AB6P, SCDP1, KRT74, MAP7D2, C2CD4C, THAP12P5, TRIB3, HOXC13, TRPC7, RP11-59D5__B.3, ACR, OR7C2, MYBL2, CSE1L, H2BW1, SSU72L2, SOX15, POLD2P1, HOXC10, KIF4A, AFG3L2P1,
PADI3, SSU72L5, RP11-244F12.1, ITGA6, KRT18P50, BUB1B, GOT2, PRNP, HNRNPF, NUCLEOLIN, IQCJ-SCHIP1, CDH3, CARD10, KRT8P14, RPL23AP12, RP11-293G6__B.8, GS1-541M1.2, RP11-540B6.2, MTX1LP, EIF5AP4, CYRIB, CCT6A, RPS3AP33, ISG15, PSME2P2,
PLK1, DEFB126, KIFC1, RP11-630I5.1, HNRNPA3P10, ANXA2P1, POU5F1P6, PSPH, SAPCD2, LDHA, NCAPH, NSUN2, CHCHD2, YBX1P2, ZC3H14, DPYSL5, EIF5A, EN1, PSPHP1, IFNL1, CST8, RP11-603B24.2, AJUBA, RPL7AP58, RP11-165N19.2,
VOPP1, TIGD3, OAS3, FAAHP1, PABPC1, PSAT1, OLR1, TAS2R38, SLC3A2, CKAP5, FAM53A, AC018463.4, YWHAZP4, RFWD3, SRP9P1, SNRPFP1, RP11-61N20.3, CD276, KRT8P13, RNF19BPY, RP1-228H13.2, AC018641.7, PP2D1, AHRR, RP3-323B6.1,
PKM, HNRNPA1P26, AC062022.1, RFPL2, FSCN1, ARTN, UBE2V2P2, GAPDHP38, TPX2, EIF4A1P7, CHCHD2P8, IRAK1, RP4-641G12.4, XPOT, LY6E, PPIAP9, MTFR2, XRCC6P5, ACTG1P11, ACTG1P2, GAPDHP65, HNRNPA3, TOPBP1, CCDC187, SAR1AP1,
RP11-815J4.7, RP11-500M8.7, YBX1, KCNJ5-AS1, KPNA2, E2F3, ANLN, FIBCD1, RANP1, PDIA3, B4GALT5, HOXC9, STC2, CRYBB2, CTD-2033A16.2, TNFSF18, SNX5P1, IRX2-DT, NUP210, TOMM34, MBD3, AMER1, EEF1A1P16, CCT5P2, SHMT2,
GAPDHP58, KLK14, DCSTAMP, HSPE1P3, KRT8P18, ST13P4, NCAPD2, RP11-256G5.1, CBX3P2, GTF2IP5, RP11-309P22.1, YWHAQ, FASN, VN1R20P, ESPNL, SETP14, EIF4H, RANP6, PFN1, TSSK5P, GAPDHP69, WNT3A, INHA, MCM7, ACTBP1

Transcription factor: NR2E1 (nuclear receptor subfamily 2 group E member 1)
